Homosalate
Homo sapiens, DSigDB

Evidence: PubChem bioassay activity

Targets (1):
- HSPB1 (heat shock protein family B (small) member 1): Ratio Potency (uM) 26.2463 uM
